Organism: Homo sapiens
Source: Enrichr library DepMap WG CRISPR Screens Sanger CellLines 2019
Set type: genes whose CRISPR knockout reduces the fitness of a cancer cell line
Resource: https://depmap.org/

Genes (728):
AARS2, ABCB1, ABHD17A, ABRAXAS1, ACIN1, ACO2, ACTR3C, ACTR8, ADAR, ADH5, AGAP6, AGL, AIRIM, AK4, AKIP1, AKIRIN1, ALDOC, ANGPTL5, ANKRD52, ANLN, AOAH, APIP, ARL4A, ARMC10, ASPM,
ATAD2, ATG14, ATG2B, ATG3, ATL2, ATMIN, ATOX1, ATP23, ATP5F1B, ATP5F1C, ATP5MC2, ATP5ME, ATP5MJ, ATP5PB, ATP5PD, ATP5PF, ATP5PO, ATP6V0D2, ATRN, AURKAIP1, BAG4, BAP1, BARD1, BCL9, BCS1L,
BECN1, BIRC2, BIRC6, BMI1, BOLA3, BORA, BPTF, BRAT1, BRI3, BRWD1, BTAF1, BTF3, BTF3L4, BUD13, C12orf75, C19orf53, C9orf78, CA5A, CALM2, CAMLG, CASTOR3P, CATSPERT, CCAR1, CCDC107, CCDC12,
CCDC144A, CCDC174, CCDC51, CCDC86, CCDC9, CCNB1, CCNE1, CCNT2, CD3D, CD86, CDAN1, CDCA5, CDK2, CDK4, CDK5, CDK5RAP2, CDKN2B, CELSR2, CEND1, CENPF, CENPH, CENPO, CENPT, CENPU, CEP192,
CEP295, CEP55, CEP57, CEP85, CEP97, CFL1, CFLAR, CHCHD1, CHD1, CHD4, CHD8, CHMP5, CIAO2A, CIP2A, CIRSR, CKS2, CLASRP, CMC1, CNOT1, CNOT2, CNOT6L, CNOT9, COA3, COA5, COG1,
COG2, COG3, COG4, COG5, COG6, COG7, COG8, COQ2, COQ4, COX11, COX14, COX18, COX19, COX20, COX4I1, COX6A1, COX6B1, COX6C, COX7C, COX8A, COXFA4, CPSF4, CRIPTO, CSTF1, CSTF2,
CTAG1B, CTU1, CWC25, CWF19L2, CXXC1, CYCS, DARS2, DCP2, DDTL, DDX3X, DEFB103B, DHX30, DHX33, DIDO1, DIS3, DLST, DMAC2, DNAJB6, DNAJC11, DNAJC19, DNAJC24, DNM1L, DNMT1, DOHH, DPCD,
DPH2, DRD5, DROSHA, EAPP, EBLN1, ECSIT, EDC4, EDEM3, EEF1G, EEF2KMT, EIF1AY, EIF3H, EIF4B, EIF4EBP2, EIF4ENIF1, EIF4G1, ELK1, ENDOG, ENO1, ENTREP1, EPN1, ERCC6-PGBD3, EXOC1, EXOSC10, F8A3,
FAF2, FAM168A, FAM204A, FAM25A, FAM50A, FAM91A1, FARS2, FBLIM1, FBXL5, FBXO11, FBXO9, FECH, FERMT2, FNTB, FOXM1, FOXN2, FRG2C, FTSJ3, FXN, GABARAP, GABPB1, GADD45GIP1, GAPDH, GAR1, GCSH,
GET1, GET3, GET4, GFER, GFM1, GLE1, GLMN, GLRX5, GLT8D1, GNB1L, GNL1, GOLT1B, GOT2, GPBP1L1, GPHRA, GPI, GPX4, GSTT2, GTF2H2, GTF2H4, GTF3C3, H2AB1, H2AC12, H2AC18, H2AC7,
H2AZ1, H2BC12, H2BC18, H2BC5, HAP1, HAPSTR1, HCCS, HEPN1, HGS, HIGD2A, HIKESHI, HIPK1, HK2, HMGN2, HNRNPA1, HNRNPA2B1, HNRNPA3, HNRNPM, HSCB, HSD17B12, HSPA14, HSPD1, HUWE1, HYLS1, IBA57,
IDH3A, IFNA13, IGLON5, IKBKG, IL31RA, INO80B, INTS12, INTS13, IPO9, IQCB1, ISCA1, ISCA2, IST1, ISY1-RAB43, ITGAV, ITGB5, ITM2B, JMJD6, KANSL1, KAT2A, KAT5, KCNA7, KCNC1, KCNJ9, KDM1A,
KDM2A, KDM5C, KIF20A, KIFC1, KLHL18, KMT5B, KPNA4, KRABD4, KRT8, KRT86, KRTAP19-3, KRTAP19-6, KRTAP19-7, KRTAP21-2, KRTAP4-7, KRTAP4-8, KRTAP5-3, KRTAP5-5, KRTAP5-8, LAGE3, LDB1, LENG8, LGALS9C, LIAS, LLPH,
LMNA, LPCAT3, LRPPRC, LSM12, LSM14A, MAGEA2, MALL, MAP3K7, MARS2, MCL1, MCPH1, MCTS1, MDM4, MED26, MED29, METAP1, METAP2, METTL17, METTL3, MGAT1, MIS18BP1, MPHOSPH6, MPHOSPH8, MPV17L2, MRGBP,
MRGPRX3, MRPL1, MRPL10, MRPL14, MRPL16, MRPL18, MRPL21, MRPL23, MRPL24, MRPL27, MRPL28, MRPL35, MRPL37, MRPL38, MRPL4, MRPL40, MRPL41, MRPL42, MRPL43, MRPL44, MRPL45, MRPL46, MRPL48, MRPL50, MRPL51,
MRPL55, MRPL57, MRPL58, MRPL9, MRPS11, MRPS12, MRPS17, MRPS18C, MRPS2, MRPS23, MRPS24, MRPS25, MRPS26, MRPS27, MRPS28, MRPS31, MRPS33, MRPS34, MRPS35, MRPS5, MRPS6, MSH2, MSTO1, MT1B, MTFMT,
MTG2, MTPAP, MTRF1L, MYBL2, MYL12A, MZT2A, NAA25, NAA30, NAF1, NBAS, NBPF4, NBPF6, NDE1, NDOR1, NDUFA11, NDUFA13, NDUFA8, NDUFA9, NDUFAF2, NDUFAF3, NDUFAF4, NDUFB1, NDUFB4, NDUFB7, NDUFB8,
NDUFC2, NDUFV1, NFE2L3, NFU1, NFYA, NFYB, NIPBL, NISCH, NOC3L, NOL11, NOLC1, NOP2, NOP53, NOP9, NOTCH2NLA, NPHP3, NR2C2, NRBF2, NSD2, NUMA1, NXF1, NXT1, OGDH, OIP5, OSBP,
OTUD5, OTUD6B, PA2G4, PAF1, PAIP1, PARP6, PARVB, PAXBP1, PCDHGA1, PCDHGC3, PCM1, PCNT, PDCD6IP, PDSS1, PDZD9, PERP, PFDN1, PHC1, PHF10, PHF23, PHIP, PIGC, PIGL, PIGY, PIK3C3,
PIK3R4, PIN4, PINX1, PLA2G12A, PLAC9, PLAGL2, PNISR, POLE3, POLR1E, POLR1G, POLR3D, POMZP3, POTED, PPAT, PPHLN1, PPIE, PPIL1, PPM1D, PPP1CA, PPP2CA, PRAC1, PRDM10, PRDX2, PRDX4, PRKRA,
PRORP, PRP4K, PRR23D1, PSME3, PSMF1, PTCD3, PTK2, PTMA, PTMS, PTPA, PTTG2, PUM3, PYURF, QRSL1, QTRT1, RAB18, RAB1A, RAB1B, RAB2A, RAD52, RASA2, RBM10, RBM28, RCOR2, RDM1,
REV3L, RFC1, RFPL2, RGPD1, RGPD2, RGS13, RHOF, RHOXF2B, RNF168, RNF31, RNF40, RPL26L1, RPN1, RPN2, RPS19BP1, RRAGA, RRAGC, RRAS2, RRP36, RSRC2, RTCB, RTTN, SARS2, SASS6, SCG5,
SCGB1C1, SCYL1, SEC11A, SEL1L, SERBP1, SFSWAP, SFTA2, SGF29, SHQ1, SIGLEC11, SKA3, SKP2, SLC25A28, SLC25A38, SLC25A5, SLC30A9, SLC39A10, SLIRP, SMARCD2, SMG7, SMIM13, SMS, SNAPIN, SNRNP48, SNRPC,
SOD2, SPAG11B, SPAG5, SPICE1, SPOP, SPRR1B, SPRR2G, SRF, SRRM2, SRSF6, SSBP3, SSX3, SSX5, ST3GAL1, STAC3, STEEP1, STIL, STT3A, STX5, SUCLA2, SUMO1, SURF4, SUZ12, SVBP, TAB2,
TAF1D, TAF2, TAF5, TAF8, TCERG1, TCP11X2, TEDC2, TEFM, TELO2, TFAM, TFB2M, TFDP1, THG1L, TIMM22, TIMM23, TIMMDC1, TLK2, TM2D1, TM9SF3, TMED2, TMEM242, TMEM243, TMEM258, TMEM41B, TMEM50B,
TOMM20, TOMM70, TPGS1, TPI1, TRA2B, TRAF2, TRAF6, TRAPPC13, TRIM37, TRIM64B, TRMT10C, TSC1, TSC2, TSEN2, TSLIG2, TTC4, TTF1, TTF2, TUBB4A, TUBB4B, TUBG2, TUFM, TWNK, UBA6, UBE2G2,
UBE2N, UBE2S, UBR5, ULBP2, UNC50, UQCR11, UQCRB, UQCRC1, UQCRH, UQCRQ, UROD, USB1, USE1, USP36, USP7, USP8, UTP3, UVRAG, VARS2, VCL, VCX, VDAC2, VDAC3, VPS13D, VPS16,
VPS37A, VPS41, VPS4A, VPS53, VPS54, VTI1B, WAC, WARS2, WBP1, WDR24, WDR73, WDR74, WDR83, WIPI2, XAGE3, XCL1, XPOT, XRN1, YARS2, YEATS4, YIPF5, YTHDF2, YWHAE, YWHAZ, YY1,
ZBTB9, ZC3H11A, ZC3H13, ZC3H18, ZC3H3, ZC3H4, ZCRB1, ZFR, ZMAT2, ZMAT5, ZNF141, ZNF212, ZNF217, ZNF236, ZNF519, ZNF559, ZNF574, ZNF593, ZNF622, ZNF705D, ZNF730, ZNF98, ZNHIT1, ZNHIT6, ZRANB2,
ZSCAN18, ZWILCH, ZZZ3

Set: A2780ADR
